h4k20me3
Homo sapiens, Harmonizome dataset GeneRIF Biological Term Annotations

Set type: biological term
Association: gene-biological term associations from literature-supported statements describing functions of genes
Measurement: association by literature curation

Genes (7):
- CST3 (cystatin C)
- CTSB (cathepsin B)
- FMR1 (fragile X messenger ribonucleoprotein 1)
- KAT8 (lysine acetyltransferase 8)
- KMT5A (lysine methyltransferase 5A)
- KMT5C (lysine methyltransferase 5C)
- TGFB1 (transforming growth factor beta 1)
